Dmel\CG17568 (uncharacterized protein)
Drosophila melanogaster, TFLink, small- and large-scale evidence

Targets (16):
ATPsynbeta, CaMKI, CenG1A, CG11076, CG1674, CG42353, CG42354, CG4927, CG9216, Fkbp14, Ip6k, jvl, mRpS23, RpS15, smp-30, Src64B
